Organism: Homo sapiens
Source: miEAA, TransmiR Transcription factors precursor

microRNAs (115):
hsa-mir-101-2 hsa-mir-10396a hsa-mir-107 hsa-mir-1178 hsa-mir-1185-1 hsa-mir-1185-2 hsa-mir-12136 hsa-mir-1278 hsa-mir-1284 hsa-mir-1302-3 hsa-mir-148a hsa-mir-153-2 hsa-mir-15a hsa-mir-15b hsa-mir-16-1 hsa-mir-16-2 hsa-mir-1915 hsa-mir-21 hsa-mir-301a hsa-mir-3115 hsa-mir-3128 hsa-mir-3130-2 hsa-mir-3145 hsa-mir-3150b hsa-mir-3153
hsa-mir-3163 hsa-mir-3165 hsa-mir-3174 hsa-mir-3189 hsa-mir-3192 hsa-mir-3610 hsa-mir-3611 hsa-mir-3648-2 hsa-mir-3652 hsa-mir-3662 hsa-mir-3675 hsa-mir-3680-2 hsa-mir-381 hsa-mir-3939 hsa-mir-4263 hsa-mir-4295 hsa-mir-4435-1 hsa-mir-4437 hsa-mir-4438 hsa-mir-4485 hsa-mir-4503 hsa-mir-4506 hsa-mir-4519 hsa-mir-4521 hsa-mir-4530
hsa-mir-454 hsa-mir-4540 hsa-mir-4638 hsa-mir-4642 hsa-mir-4646 hsa-mir-4651 hsa-mir-4678 hsa-mir-4696 hsa-mir-4721 hsa-mir-4726 hsa-mir-4727 hsa-mir-4728 hsa-mir-4734 hsa-mir-4756 hsa-mir-4784 hsa-mir-487b hsa-mir-499a hsa-mir-5001 hsa-mir-5003 hsa-mir-5009 hsa-mir-5089 hsa-mir-5091 hsa-mir-5093 hsa-mir-5094 hsa-mir-539
hsa-mir-544a hsa-mir-548d-1 hsa-mir-558 hsa-mir-5582 hsa-mir-5707 hsa-mir-578 hsa-mir-586 hsa-mir-595 hsa-mir-606 hsa-mir-608 hsa-mir-6125 hsa-mir-613 hsa-mir-636 hsa-mir-6516 hsa-mir-655 hsa-mir-663a hsa-mir-6748 hsa-mir-6752 hsa-mir-6753 hsa-mir-6766 hsa-mir-6775 hsa-mir-6779 hsa-mir-6783 hsa-mir-6799 hsa-mir-6802
hsa-mir-6803 hsa-mir-6804 hsa-mir-6809 hsa-mir-6832 hsa-mir-6840 hsa-mir-6859-1 hsa-mir-6884 hsa-mir-6889 hsa-mir-7-3 hsa-mir-760 hsa-mir-761 hsa-mir-762 hsa-mir-885 hsa-mir-889 hsa-mir-933

microRNA set: MYBL2
